presumptive nurse cell
Drosophila melanogaster, Alliance of Genome Resources curated wild-type expression

Cyst cell that will develop into a nurse cell. In the 16-cell cyst, these are the 15 cells that do not develop into the oocyte.

Identifier: FBbt:01004878
Parent terms: is a cyst cell of female germline 16-cell cyst

Genes expressed here (1):
- solo (sisters on the loose): (adult stage, in situ reporter) PMID:23874232
